CCND3
Homo sapiens, miEAA, miRTarBase mature

microRNAs (29):
- hsa-let-7b-5p
- hsa-miR-1321
- hsa-miR-138-5p
- hsa-miR-15b-3p
- hsa-miR-15b-5p
- hsa-miR-16-5p
- hsa-miR-1909-3p
- hsa-miR-195-5p
- hsa-miR-218-5p
- hsa-miR-27b-3p
- hsa-miR-28-5p
- hsa-miR-3139
- hsa-miR-324-5p
- hsa-miR-34a-5p
- hsa-miR-424-5p
- hsa-miR-4270
- hsa-miR-4441
- hsa-miR-4739
- hsa-miR-4756-5p
- hsa-miR-497-5p
- hsa-miR-503-5p
- hsa-miR-6132
- hsa-miR-615-3p
- hsa-miR-6722-3p
- hsa-miR-6754-5p
- hsa-miR-6836-5p
- hsa-miR-708-5p
- hsa-miR-7106-5p
- hsa-miR-765
